TG(22:0/20:2n6/20:3(5Z,8Z,11Z))
Homo sapiens, Harmonizome dataset HMDB Metabolites of Enzymes

Link: http://www.hmdb.ca/metabolites/HMDB46688
Set type: metabolite
Association: protein-metabolite associations by manual literature curation
Measurement: association by literature curation

Genes (34):
- PNPLA4 (patatin like domain 4, phospholipase and triacylglycerol lipase)
- APOB (apolipoprotein B)
- SLC27A1 (solute carrier family 27 member 1)
- CPT1B (carnitine palmitoyltransferase 1B)
- MOGAT3 (monoacylglycerol O-acyltransferase 3)
- DGAT1 (diacylglycerol O-acyltransferase 1)
- APOA5 (apolipoprotein A5)
- DGAT2 (diacylglycerol O-acyltransferase 2)
- CD36 (CD36 molecule (CD36 blood group))
- P4HB (prolyl 4-hydroxylase subunit beta)
- CETP (cholesteryl ester transfer protein)
- LIPC (lipase C, hepatic type)
- MTTP (microsomal triglyceride transfer protein)
- APOA4 (apolipoprotein A4)
- PLB1 (phospholipase B1)
- LIPE (lipase E, hormone sensitive type)
- CPT1A (carnitine palmitoyltransferase 1A)
- PNLIP (pancreatic lipase)
- CEL (carboxyl ester lipase)
- PNLIPRP2 (pancreatic lipase related protein 2 (gene/pseudogene))
- APOE (apolipoprotein E)
- LIPA (lipase A, lysosomal acid type)
- APOA1 (apolipoprotein A1)
- MOGAT2 (monoacylglycerol O-acyltransferase 2)
- PNLIPRP1 (pancreatic lipase related protein 1)
- APOC3 (apolipoprotein C3)
- LIPG (lipase G, endothelial type)
- MOGAT1 (monoacylglycerol O-acyltransferase 1)
- PNPLA3 (patatin like domain 3, 1-acylglycerol-3-phosphate O-acyltransferase)
- CES1 (carboxylesterase 1)
- LIPF (lipase F, gastric type)
- LPL (lipoprotein lipase)
- MGLL (monoglyceride lipase)
- CPT2 (carnitine palmitoyltransferase 2)
